Gene set: LINC01447
Species: Homo sapiens
Database: Enrichr library lncHUB lncRNA Co-Expression
Set type: genes whose expression correlates most with the named gene across public RNA-seq samples
Resource: https://amp.pharm.mssm.edu/lnchub/

Genes (100):
- A2M (alpha-2-macroglobulin)
- ACOT7 (acyl-CoA thioesterase 7)
- ANGPTL7 (angiopoietin like 7)
- ANO4 (anoctamin 4)
- AP1S2 (adaptor related protein complex 1 subunit sigma 2)
- APOD (apolipoprotein D)
- B4GALT6 (beta-1,4-galactosyltransferase 6)
- BACE1 (beta-secretase 1)
- BCAS1 (brain enriched myelin associated protein 1)
- BFSP1 (beaded filament structural protein 1)
- BMP8B (bone morphogenetic protein 8b)
- C10orf90 (chromosome 10 open reading frame 90)
- C8orf48 (chromosome 8 open reading frame 48)
- CALU (calumenin)
- CDH19 (cadherin 19)
- CHADL (chondroadherin like)
- CHST11 (carbohydrate sulfotransferase 11)
- CIAO1 (cytosolic iron-sulfur assembly component 1)
- CLDN11 (claudin 11)
- CMTM5 (CKLF like MARVEL transmembrane domain containing 5)
- CNIH3 (cornichon family AMPA receptor auxiliary protein 3)
- CNP (2',3'-cyclic nucleotide 3' phosphodiesterase)
- CSPG4 (chondroitin sulfate proteoglycan 4)
- CTXND1 (cortexin domain containing 1)
- CYTH3 (cytohesin 3)
- DSTYK (dual serine/threonine and tyrosine protein kinase)
- EFCAB9 (EF-hand calcium binding domain 9)
- ENPP6 (ectonucleotide pyrophosphatase/phosphodiesterase 6)
- ENTHD1 (ENTH domain containing 1)
- ETV5 (ETS variant transcription factor 5)
- EXTL1 (exostosin like glycosyltransferase 1)
- FAM78B (family with sequence similarity 78 member B)
- FARP2 (FERM, ARH/RhoGEF and pleckstrin domain protein 2)
- FCRLA (Fc receptor like A)
- FMN1 (formin 1)
- FNTB (farnesyltransferase, CAAX box, subunit beta)
- FOXD3 (forkhead box D3)
- GAL3ST4 (galactose-3-O-sulfotransferase 4)
- GNG2 (G protein subunit gamma 2)
- GNS (glucosamine (N-acetyl)-6-sulfatase)
- GPR155 (G protein-coupled receptor 155)
- GPR17 (G protein-coupled receptor 17)
- HAPLN1 (hyaluronan and proteoglycan link protein 1)
- IGSF11 (immunoglobulin superfamily member 11)
- ITGA10 (integrin subunit alpha 10)
- ITGB3 (integrin subunit beta 3)
- ITIH6 (inter-alpha-trypsin inhibitor heavy chain family member 6)
- LIMS2 (LIM zinc finger domain containing 2)
- LOXL3 (lysyl oxidase like 3)
- LOXL4 (lysyl oxidase like 4)
- LRPAP1 (LDL receptor related protein associated protein 1)
- LRRC52 (leucine rich repeat containing 52)
- LZTS1 (leucine zipper tumor suppressor 1)
- MAG (myelin associated glycoprotein)
- MAGEC2 (MAGE family member C2)
- MGAT5 (alpha-1,6-mannosylglycoprotein 6-beta-N-acetylglucosaminyltransferase)
- MIA (MIA SH3 domain containing)
- MIA-RAB4B (MIA-RAB4B readthrough (NMD candidate))
- MMP16 (matrix metallopeptidase 16)
- MOK (MOK protein kinase)
- MRGPRX4 (MAS related GPR family member X4)
- NFATC2 (nuclear factor of activated T cells 2)
- OPN1SW (opsin 1, short wave sensitive)
- P2RX7 (purinergic receptor P2X 7)
- PACC1 (proton activated chloride channel 1)
- PAQR6 (progestin and adipoQ receptor family member 6)
- PCBP4 (poly(rC) binding protein 4)
- PLA1A (phospholipase A1 member A)
- PLOD3 (procollagen-lysine,2-oxoglutarate 5-dioxygenase 3)
- PLXNB3 (plexin B3)
- RAB33A (RAB33A, member RAS oncogene family)
- RHOQ (ras homolog family member Q)
- S100B (S100 calcium binding protein B)
- SCRG1 (stimulator of chondrogenesis 1)
- SDC3 (syndecan 3)
- SERPINE2 (serpin family E member 2)
- SH3TC2 (SH3 domain and tetratricopeptide repeats 2)
- SHISA4 (shisa family member 4)
- SIRT2 (sirtuin 2)
- SLC20A1 (solute carrier family 20 member 1)
- SLC35B4 (solute carrier family 35 member B4)
- SOX10 (SRY-box transcription factor 10)
- SOX5 (SRY-box transcription factor 5)
- SPMIP4 (sperm microtubule inner protein 4)
- SPRY4 (sprouty RTK signaling antagonist 4)
- SRGAP2 (SLIT-ROBO Rho GTPase activating protein 2)
- SRPX (sushi repeat containing protein X-linked)
- ST3GAL6 (ST3 beta-galactoside alpha-2,3-sialyltransferase 6)
- STK10 (serine/threonine kinase 10)
- TMEM132B (transmembrane protein 132B)
- TMEM163 (transmembrane protein 163)
- TMEM229B (transmembrane protein 229B)
- TNS3 (tensin 3)
- TRAF1 (TNF receptor associated factor 1)
- TRIM51 (tripartite motif-containing 51)
- TRPV2 (transient receptor potential cation channel subfamily V member 2)
- VSTM2B (V-set and transmembrane domain containing 2B)
- WIPF1 (WAS/WASL interacting protein family member 1)
- ZCCHC17 (zinc finger CCHC-type containing 17)
- ZNF488 (zinc finger protein 488)
